# ZNF839 (zinc finger protein 839)

Organism: Homo sapiens
Source: TransmiR v3, ChIP-seq

Level 1: binding at a predicted promoter (9):
- hsa-mir-7-3
- hsa-mir-6859-2
- hsa-mir-3648-2
- hsa-mir-10396a
- hsa-mir-12136
- hsa-mir-1302-10
- hsa-mir-1302-3
- hsa-mir-4477a
- hsa-mir-4793

Level 2: binding at a promoter supported by high-throughput data (20):
- hsa-mir-1278
- hsa-mir-3192
- hsa-mir-3662
- hsa-mir-4263
- hsa-mir-4438
- hsa-mir-4503
- hsa-mir-4707
- hsa-mir-4727
- hsa-mir-4771-2
- hsa-mir-4779
- hsa-mir-4782
- hsa-mir-4786
- hsa-mir-5000
- hsa-mir-5001
- hsa-mir-5089
- hsa-mir-562
- hsa-mir-6512
- hsa-mir-6859-3
- hsa-mir-6866
- hsa-mir-877
